Disease: bacterial infectious disease
Species: Danio rerio
Database: Alliance of Genome Resources disease annotations
Description: A disease by infectious agent that results in infection, has material basis in Bacteria.
Identifier: DOID:104
Synonyms: bacterial infection; bacterial infections
Parent terms: is a Bacterial Infections and Mycoses
Child terms with annotated genes: primary bacterial infectious disease (203); commensal bacterial infectious disease (77); opportunistic bacterial infectious disease (12); infective endocarditis (1); urinary tract infection (17); pelvic inflammatory disease (15); osteomyelitis (17); dental caries (9); bacterial vaginosis (4); bacterial gastritis (6); periodontitis (85); rheumatic myocarditis (6); Spirochaetales Infections (25); Central Nervous System Bacterial Infections (38); Gram-Positive Bacterial Infections (212); Bacterial Skin Diseases (19); Sexually Transmitted Diseases (154); Bacterial Eye Infections (18); Bacterial Lung Diseases (45); Gram-Negative Bacterial Infections (91)
Further genes annotated only to more specific terms: 317
Evidence codes: IEA electronic annotation

Associated genes (248):
- il20: marker via orthology, IEA based on IL24 (Hsa)
- il6: marker via orthology, IEA based on Il6 (Rno)
- ccl35.1: marker via orthology, IEA based on Ccl5 (Rno)
- tlr4ba: implicated via orthology, IEA based on Tlr4 (Rno); IEA based on TLR4 (Hsa)
- hmox1b: marker via orthology, IEA based on HMOX1 (Hsa)
- cbsa: marker via orthology, IEA based on Cbs (Rno)
- il1fma: marker via orthology, IEA based on IL1RN (Hsa), Il1rn (Rno) | implicated via orthology, IEA based on IL1RN (Hsa)
- c3a.1: marker via orthology, IEA based on C3 (Rno)
- ptx3b: implicated via orthology, IEA based on PTX3 (Hsa)
- cfhl1: implicated via orthology, IEA based on CFH (Hsa)
- ifng1: marker via orthology, IEA based on Ifng (Rno)
- il13 (interleukin 13): implicated via orthology, IEA based on IL13 (Hsa)
- il1b: implicated via orthology, IEA based on IL1B (Hsa) | marker via orthology, IEA based on Il1b (Rno)
- casp3b: marker via orthology, IEA based on Casp3 (Rno)
- ccl38.6: marker via orthology, IEA based on CCL2 (Hsa), Ccl2 (Rno)
- aldoaa: marker via orthology, IEA based on Aldoa (Rno)
- cdnf: implicated via orthology, IEA based on manf-1 (Cel)
- cftr: implicated via orthology, IEA based on CFTR (Hsa)
- ghrb: marker via orthology, IEA based on Ghr (Rno)
- itga2b: implicated via orthology, IEA based on Itga2b (Rno)
- pck2: marker via orthology, IEA based on Pck2 (Rno)
- apoba: marker via orthology, IEA based on Apob (Rno)
- amer1: implicated via orthology, IEA based on AMER1 (Hsa)
- itgb3b: implicated via orthology, IEA based on Itgb3 (Rno)
- mxb: marker via orthology, IEA based on MX1 (Hsa)
- tfpia: implicated via orthology, IEA based on TFPI (Hsa)
- mmp30: marker via orthology, IEA based on Mmp3 (Rno)
- apoeb: implicated via orthology, IEA based on APOE (Hsa)
- slc9a3.2: implicated via orthology, IEA based on SLC9A3 (Hsa)
- ren: marker via orthology, IEA based on Ren (Rno)
- ptafr: implicated via orthology, IEA based on Ptafr (Rno)
- epob: implicated via orthology, IEA based on EPO (Hsa)
- acvr1ba: marker via orthology, IEA based on ACVR1B (Hsa)
- ep300a: marker via orthology, IEA based on Ep300 (Rno)
- socs3a: marker via orthology, IEA based on Socs3 (Rno)
- hbl1: implicated via orthology, IEA based on MBL2 (Hsa) | marker via orthology, IEA based on MBL2 (Hsa)
- zgc:153993: marker via orthology, IEA based on Bax (Rno)
- il10 (interleukin 10): implicated via orthology, IEA based on Il10 (Rno) | marker via orthology, IEA based on IL10 (Hsa), Il10 (Rno)
- apobb.1: marker via orthology, IEA based on Apob (Rno)
- si:busm1-194e12.8: implicated via orthology, IEA based on HLA-DQA1 (Hsa)
- mapk14a: marker via orthology, IEA based on Mapk14 (Rno)
- serping1 (serpin peptidase inhibitor, clade G (C1 inhibitor), member 1): implicated via orthology, IEA based on SERPING1 (Hsa)
- zgc:123107: implicated via orthology, IEA based on HLA-DQA1 (Hsa)
- mhc1lca: marker via orthology, IEA based on CD1D (Hsa)
- foxp3a: marker via orthology, IEA based on Foxp3 (Rno)
- ptena: marker via orthology, IEA based on PTEN (Hsa)
- lpcat1: marker via orthology, IEA based on Lpcat1 (Rno)
- erbb2: marker via orthology, IEA based on ERBB2 (Hsa)
- actc2: marker via orthology, IEA based on Actc1 (Rno)
- myh7l: marker via orthology, IEA based on Myh7 (Rno)
- tusc3: implicated via orthology, IEA based on ZK686.3 (Cel)
- mhc1lfa: marker via orthology, IEA based on CD1D (Hsa)
- magt1: implicated via orthology, IEA based on ZK686.3 (Cel)
- acvr1bb (activin A receptor type 1Bb): marker via orthology, IEA based on ACVR1B (Hsa)
- nos2a: marker via orthology, IEA based on Nos2 (Rno)
- ptpn11a: implicated via orthology, IEA based on PTPN11 (Hsa)
- akt1: marker via orthology, IEA based on Akt1 (Rno)
- abcc2 (ATP binding cassette subfamily C member 2): marker via orthology, IEA based on Abcc2 (Rno)
- slc18a3a: marker via orthology, IEA based on Slc18a3 (Rno)
- mhc1lea: marker via orthology, IEA based on CD1D (Hsa)
- pcsk1: marker via orthology, IEA based on Pcsk1 (Rno)
- abcb11b: marker via orthology, IEA based on Abcb11 (Rno)
- gfer: marker via orthology, IEA based on Gfer (Rno)
- relb (RELB proto-oncogene, NF-kB subunit): implicated via orthology, IEA based on Dif (Dme)
- smyhc2: marker via orthology, IEA based on Myh6 (Rno), Myh7 (Rno)
- f2: marker via orthology, IEA based on F2 (Hsa)
- gbgt1l9: implicated via orthology, IEA based on ABO (Hsa)
- igfbp3: marker via orthology, IEA based on Igfbp3 (Rno)
- caspa: implicated via orthology, IEA based on Casp1 (Rno)
- cyp2y3: implicated via orthology, IEA based on CYP2C19 (Hsa)
- slc6a4b: implicated via orthology, IEA based on SLC6A4 (Hsa)
- thbd: marker via orthology, IEA based on Thbd (Rno) | implicated via orthology, IEA based on THBD (Hsa)
- slc11a2: implicated via orthology, IEA based on SLC11A1 (Hsa)
- myh7: marker via orthology, IEA based on Myh6 (Rno)
- sftpba: implicated via orthology, IEA based on SFTPB (Hsa)
- cysltr1: marker via orthology, IEA based on CYSLTR1 (Hsa)
- ltb4r: marker via orthology, IEA based on LTB4R (Hsa)
- agtr2: marker via orthology, IEA based on Agtr2 (Rno)
- adipoqb: marker via orthology, IEA based on Adipoq (Rno)
- ptgs2b: marker via orthology, IEA based on Ptgs2 (Rno)
- gstp1.2: implicated via orthology, IEA based on GSTP1 (Hsa)
- igf1: marker via orthology, IEA based on Igf1 (Rno)
- mxa: marker via orthology, IEA based on MX1 (Hsa)
- hmgb1b: marker via orthology, IEA based on Hmgb1 (Rno)
- cybb: marker via orthology, IEA based on CYBB (Hsa)
- dock8: implicated via orthology, IEA based on DOCK8 (Hsa)
- crp4: implicated via orthology, IEA based on CRP (Hsa) | marker via orthology, IEA based on CRP (Hsa), Crp (Rno)
- si:ch211-217a12.1: marker via orthology, IEA based on Gpt (Rno)
- xrn1: implicated via orthology, IEA based on XRN1 (Hsa)
- aldoab: marker via orthology, IEA based on Aldoa (Rno)
- foxp3b: marker via orthology, IEA based on Foxp3 (Rno)
- nod2: implicated via orthology, IEA based on NOD2 (Hsa)
- furina: implicated via orthology, IEA based on kpc-1 (Cel)
- hmgcrb: implicated via orthology, IEA based on HMGCR (Hsa)
- cebpb: marker via orthology, IEA based on Cebpb (Rno)
- rela: implicated via orthology, IEA based on Dif (Dme)
- f5: marker via orthology, IEA based on F5 (Rno)
- il17a/f1: implicated via orthology, IEA based on IL17A (Hsa) | marker via orthology, IEA based on IL17A (Hsa)
- cs (citrate synthase): marker via orthology, IEA based on Cs (Rno)
- c5ar1: marker via orthology, IEA based on C5ar1 (Rno)
- mhc2daa: implicated via orthology, IEA based on HLA-DQA1 (Hsa)
- mc4r: marker via orthology, IEA based on Mc4r (Rno)
- si:ch73-208g10.1: marker via orthology, IEA based on Icam1 (Rno)
- fgf2: implicated via orthology, IEA based on FGF2 (Hsa)
- egfra: marker via orthology, IEA based on EGFR (Hsa)
- sdc4: implicated via orthology, IEA based on Sdc4 (Rno)
- crp6: marker via orthology, IEA based on CRP (Hsa), Crp (Rno) | implicated via orthology, IEA based on CRP (Hsa)
- si:zfos-411a11.2: implicated via orthology, IEA based on CYP2C19 (Hsa)
- duox: marker via orthology, IEA based on DUOX2 (Hsa)
- stat5b: implicated via orthology, IEA based on Stat5b (Rno)
- slc38a5a: marker via orthology, IEA based on Slc38a5 (Rno)
- plat: implicated via orthology, IEA based on PLAT (Hsa)
- myh6: marker via orthology, IEA based on Myh6 (Rno)
- slc22a2: implicated via orthology, IEA based on Slc22a1 (Rno), Slc22a2 (Rno)
- egf (epidermal growth factor): marker via orthology, IEA based on EGF (Hsa)
- tnfa (tumor necrosis factor a (TNF superfamily, member 2)): marker via orthology, IEA based on Tnf (Rno) | implicated via orthology, IEA based on TNF (Hsa), Tnf (Rno)
- nfe2l2a: marker via orthology, IEA based on Nfe2l2 (Rno)
- casp3a: marker via orthology, IEA based on Casp3 (Rno)
- bcl2a: marker via orthology, IEA based on Bcl2 (Rno)
- ptenb: marker via orthology, IEA based on PTEN (Hsa)
- npy: implicated via orthology, IEA based on Npy (Rno)
- igfbp5a: marker via orthology, IEA based on Igfbp5 (Rno)
- slc35a2: implicated via orthology, IEA based on srf-3 (Cel)
- ccnd2b (cyclin D2, b): marker via orthology, IEA based on CCND2 (Hsa)
- hbl4: implicated via orthology, IEA based on MBL2 (Hsa) | marker via orthology, IEA based on MBL2 (Hsa)
- adamts1: marker via orthology, IEA based on Adamts1 (Rno)
- csf3a: implicated via orthology, IEA based on CSF3 (Hsa) | marker via orthology, IEA based on Csf3 (Rno)
- ptgis: implicated via orthology, IEA based on Ptgis (Rno)
- ass1: marker via orthology, IEA based on Ass1 (Rno)
- hspd1: marker via orthology, IEA based on Hspd1 (Rno)
- mhc2dga: implicated via orthology, IEA based on HLA-DQA1 (Hsa)
- smyhc1: marker via orthology, IEA based on Myh6 (Rno), Myh7 (Rno)
- manf: implicated via orthology, IEA based on manf-1 (Cel)
- ptgs2a: marker via orthology, IEA based on Ptgs2 (Rno)
- adipor2: marker via orthology, IEA based on Adipor2 (Rno)
- aicda: marker via orthology, IEA based on AICDA (Hsa)
- apcs: implicated via orthology, IEA based on CRP (Hsa) | marker via orthology, IEA based on CRP (Hsa), Crp (Rno)
- irak3: marker via orthology, IEA based on IRAK3 (Hsa)
- gbgt1l1: implicated via orthology, IEA based on ABO (Hsa)
- hamp: marker via orthology, IEA based on HAMP (Hsa)
- cishb: implicated via orthology, IEA based on CISH (Hsa)
- csf3b: implicated via orthology, IEA based on CSF3 (Hsa)
- il21: marker via orthology, IEA based on IL21 (Hsa)
- igfbp1b: marker via orthology, IEA based on Igfbp1 (Rno)
- baxa: marker via orthology, IEA based on Bax (Rno)
- f7 (coagulation factor VII): marker via orthology, IEA based on F7 (Rno)
- slc6a14: implicated via orthology, IEA based on SLC6A14 (Hsa)
- egfrb: marker via orthology, IEA based on EGFR (Hsa)
- mapk8a: marker via orthology, IEA based on MAPK8 (Hsa), Mapk8 (Rno)
- hmgcra: implicated via orthology, IEA based on HMGCR (Hsa)
- adra2a: marker via orthology, IEA based on Adra2a (Rno)
- cisha (cytokine inducible SH2 containing protein a): implicated via orthology, IEA based on CISH (Hsa)
- sftpbb: implicated via orthology, IEA based on SFTPB (Hsa)
- slc38a3a: marker via orthology, IEA based on Slc38a3 (Rno)
- ccl38.1: marker via orthology, IEA based on CCL2 (Hsa), Ccl2 (Rno)
- ghra: marker via orthology, IEA based on Ghr (Rno)
- apoea: implicated via orthology, IEA based on APOE (Hsa)
- cbsb: marker via orthology, IEA based on Cbs (Rno)
- slc38a5b: marker via orthology, IEA based on Slc38a5 (Rno)
- atm: marker via orthology, IEA based on ATM (Hsa)
- tirap: implicated via orthology, IEA based on TIRAP (Hsa)
- c3a.4: marker via orthology, IEA based on C3 (Rno)
- mhc2dgb: implicated via orthology, IEA based on HLA-DQB1 (Hsa), HLA-DRB1 (Hsa)
- il4: implicated via orthology, IEA based on IL4 (Hsa)
- stat5a: implicated via orthology, IEA based on Stat5b (Rno)
- slc9a3.1: implicated via orthology, IEA based on SLC9A3 (Hsa)
- ace: implicated via orthology, IEA based on ACE (Hsa)
- pcsk5b: implicated via orthology, IEA based on kpc-1 (Cel)
- hmox1a: marker via orthology, IEA based on HMOX1 (Hsa), Hmox1 (Rno)
- ifngr1l: implicated via orthology, IEA based on IFNGR1 (Hsa)
- sparc: marker via orthology, IEA based on Sparc (Rno)
- mhc1lba: marker via orthology, IEA based on CD1D (Hsa)
- adipoqa: marker via orthology, IEA based on Adipoq (Rno)
- apobb.2: marker via orthology, IEA based on Apob (Rno)
- ptger1c: marker via orthology, IEA based on Ptger1 (Rno)
- serpine1: marker via orthology, IEA based on Serpine1 (Rno)
- tnfb: implicated via orthology, IEA based on TNF (Hsa)
- birc2 (baculoviral IAP repeat containing 2): implicated via orthology, IEA based on BIRC3 (Hsa)
- asl: marker via orthology, IEA based on Asl (Rno)
- mhc2dab: implicated via orthology, IEA based on HLA-DQB1 (Hsa), HLA-DRB1 (Hsa)
- f3b: implicated via orthology, IEA based on F3 (Hsa)
- proca: implicated via orthology, IEA based on PROC (Hsa)
- epoa: implicated via orthology, IEA based on EPO (Hsa)
- cd40: marker via orthology, IEA based on CD40 (Hsa)
- mhc2d8.45b1: implicated via orthology, IEA based on HLA-DQB1 (Hsa), HLA-DRB1 (Hsa)
- rel: implicated via orthology, IEA based on Dif (Dme)
- c3a.2: marker via orthology, IEA based on C3 (Rno)
- ccl35.2: marker via orthology, IEA based on Ccl2 (Rno), Ccl5 (Rno)
- gclc: implicated via orthology, IEA based on GCLC (Hsa)
- cfh: implicated via orthology, IEA based on CFH (Hsa)
- gstp1.1: implicated via orthology, IEA based on GSTP1 (Hsa)
- mbl2: implicated via orthology, IEA based on MBL2 (Hsa) | marker via orthology, IEA based on MBL2 (Hsa)
- socs3b: marker via orthology, IEA based on Socs3 (Rno)
- nos2b: marker via orthology, IEA based on Nos2 (Rno)
- ptx3a: implicated via orthology, IEA based on PTX3 (Hsa)
- mthfr: implicated via orthology, IEA based on MTHFR (Hsa)
- ptger1b: marker via orthology, IEA based on Ptger1 (Rno)
- mhc2dbb: implicated via orthology, IEA based on HLA-DQB1 (Hsa), HLA-DRB1 (Hsa)
- nr3c1: implicated via orthology, IEA based on Nr3c1 (Rno)
- itgb3a: implicated via orthology, IEA based on Itgb3 (Rno)
- gsr: marker via orthology, IEA based on Gsr (Rno)
- ptger2a: marker via orthology, IEA based on Ptger2 (Rno)
- mhc1laa: marker via orthology, IEA based on CD1D (Hsa)
- edn1: marker via orthology, IEA based on Edn1 (Rno)
- slc18a3b: marker via orthology, IEA based on Slc18a3 (Rno)
- serpinc1: marker via orthology, IEA based on Serpinc1 (Rno) | implicated via orthology, IEA based on SERPINC1 (Hsa), Serpinc1 (Rno)
- crp7: implicated via orthology, IEA based on CRP (Hsa) | marker via orthology, IEA based on CRP (Hsa), Crp (Rno)
- mhc2dcb (major histocompatibility complex class II DCB gene): implicated via orthology, IEA based on HLA-DQB1 (Hsa), HLA-DRB1 (Hsa)
- pparg: marker via orthology, IEA based on Pparg (Rno)
- ptger1a: marker via orthology, IEA based on Ptger1 (Rno)
- f3a: implicated via orthology, IEA based on F3 (Hsa), F3 (Rno)
- apoa1b: implicated via orthology, IEA based on APOA1 (Hsa), Apoa1 (Rno)
- hmgb1a: marker via orthology, IEA based on Hmgb1 (Rno)
- abcb4: implicated via orthology, IEA based on ABCB1 (Hsa)
- crp5: marker via orthology, IEA based on CRP (Hsa)
- serpinf1: marker via orthology, IEA based on SERPINF1 (Hsa)
- abcc8b: marker via orthology, IEA based on Abcc8 (Rno)
- apoa1a: implicated via orthology, IEA based on APOA1 (Hsa), Apoa1 (Rno)
- pck1: marker via orthology, IEA based on Pck1 (Rno)
- il17a/f3 (interleukin 17a/f3): implicated via orthology, IEA based on IL17A (Hsa) | marker via orthology, IEA based on IL17A (Hsa)
- ccnd2a: marker via orthology, IEA based on CCND2 (Hsa)
- fas: marker via orthology, IEA based on Fas (Rno)
- ptger4a: marker via orthology, IEA based on Ptger4 (Rno)
- igfals: marker via orthology, IEA based on Igfals (Rno)
- vwf: marker via orthology, IEA based on Vwf (Rno)
- mapk8b (mitogen-activated protein kinase 8b): marker via orthology, IEA based on MAPK8 (Hsa), Mapk8 (Rno)
- slc6a4a: implicated via orthology, IEA based on SLC6A4 (Hsa)
- ep300b (EP300 lysine acetyltransferase b): marker via orthology, IEA based on Ep300 (Rno)
- smyhc3: marker via orthology, IEA based on Myh6 (Rno), Myh7 (Rno)
- ptpn11b: implicated via orthology, IEA based on PTPN11 (Hsa)
- crp3: implicated via orthology, IEA based on CRP (Hsa) | marker via orthology, IEA based on CRP (Hsa), Crp (Rno)
- mif: marker via orthology, IEA based on Mif (Rno)
- gab1: implicated via orthology, IEA based on GAB1 (Hsa)
- mapk14b: marker via orthology, IEA based on Mapk14 (Rno)
- tlr2: marker via orthology, IEA based on TLR2 (Hsa)
- vcam1b: marker via orthology, IEA based on Vcam1 (Rno)
- muc2.1: marker via orthology, IEA based on Muc2 (Rno)
- pcsk2: marker via orthology, IEA based on Pcsk2 (Rno)
- igfbp1a: marker via orthology, IEA based on Igfbp1 (Rno)
- f8: marker via orthology, IEA based on F8 (Rno)
- hbl2: implicated via orthology, IEA based on MBL2 (Hsa) | marker via orthology, IEA based on MBL2 (Hsa)
- cfhl2: implicated via orthology, IEA based on CFH (Hsa)
- tbxa2r: implicated via orthology, IEA based on Tbxa2r (Rno)
- f7i (coagulation factor VIIi): marker via orthology, IEA based on F7 (Rno)
- fgf7: implicated via orthology, IEA based on FGF7 (Hsa)
- ache: implicated via orthology, IEA based on ACHE (Hsa)
- icam3: marker via orthology, IEA based on Icam1 (Rno)
- gpt: marker via orthology, IEA based on Gpt (Rno)
